Transcription factor: OGG1 (8-oxoguanine DNA glycosylase)
Species: Homo sapiens
Database: TransmiR v3, literature

Activated microRNAs (2):
- hsa-mir-125b-2: PMID 25728837
- hsa-mir-133b: PMID 25728837
